GO term: retrograde trans-synaptic signaling by endocannabinoid
Species: Macaca mulatta
Database: Gene Ontology annotations
Description: Cell-cell signaling from postsynapse to presynapse, across the synaptic cleft, mediated by an endocannabinoid ligand.
Identifier: GO:0098921
Parent terms: is a retrograde trans-synaptic signaling by lipid; is a trans-synaptic signaling by endocannabinoid
Aspect: biological process
Evidence codes: IBA biological aspect of ancestor; IEA electronic annotation

Genes annotated directly (3):
- CNR1 (cannabinoid receptor 1): involved in, IEA
- DAGLA (diacylglycerol lipase alpha): involved in, IBA; IEA
- FABP5 (fatty acid binding protein 5): involved in, IEA
